# hypertrophic cardiomyopathy 28

Organism: Rattus norvegicus
Source: Rat Genome Database disease ontology annotations
Evidence codes: ISO sequence orthology

A familial hypertrophic cardiomyopathy characterized by  asymmetric septal hypertrophy, atrial fibrillation and nonsustained ventricular tachycardia, and risk of sudden death and that has material basis in  heterozygous mutation in the FHOD3 gene on chromosome 18q12.2.

Genes annotated directly (1):
- Fhod3 (formin homology 2 domain containing 3): ISO from OMIM; ISO from ClinVar PMID:24088304

Identifier: DOID:0061405
Synonyms: CMH28; familial hypertrophic cardiomyopathy 28
Parent terms: is a autosomal dominant disease; is a familial hypertrophic cardiomyopathy
